Organism: Homo sapiens
Source: Enrichr library Elsevier Pathway Collection
Set type: genes taking part in a curated pathway
Resource: http://www.transgene.ru/disease-pathways/

Genes (40):
- LONP1 (lon peptidase 1, mitochondrial)
- TP53 (tumor protein p53)
- TRIM28 (tripartite motif containing 28)
- MYC (MYC proto-oncogene, bHLH transcription factor)
- RELA (RELA proto-oncogene, NF-kB subunit)
- ADAM10 (ADAM metallopeptidase domain 10)
- SIRT1 (sirtuin 1)
- PPARGC1A (PPARG coactivator 1 alpha)
- SREBF1 (sterol regulatory element binding transcription factor 1)
- BMAL1 (basic helix-loop-helix ARNT like 1)
- FOXO3 (forkhead box O3)
- HDAC4 (histone deacetylase 4)
- CDKN2A (cyclin dependent kinase inhibitor 2A)
- XPC (XPC complex subunit, DNA damage recognition and repair factor)
- UCP2 (uncoupling protein 2)
- TSC2 (TSC complex subunit 2)
- RHEB (Ras homolog, mTORC1 binding)
- CDKN1A (cyclin dependent kinase inhibitor 1A)
- KAT2B (lysine acetyltransferase 2B)
- EP300 (EP300 lysine acetyltransferase)
- XPA (XPA, DNA damage recognition and repair factor)
- FOXO1 (forkhead box O1)
- NMNAT1 (nicotinamide nucleotide adenylyltransferase 1)
- XRCC6 (X-ray repair cross complementing 6)
- MTOR (mechanistic target of rapamycin kinase)
- PML (PML nuclear body scaffold)
- PARP1 (poly(ADP-ribose) polymerase 1)
- PON1 (paraoxonase 1)
- HSPA1A (heat shock protein family A (Hsp70) member 1A)
- RPS19BP1 (ribosomal protein S19 binding protein 1)
- NFE2L2 (NFE2 like bZIP transcription factor 2)
- TSC1 (TSC complex subunit 1)
- PECAM1 (platelet and endothelial cell adhesion molecule 1)
- BRCA1 (BRCA1 DNA repair associated)
- NAMPT (nicotinamide phosphoribosyltransferase)
- CCAR2 (cell cycle and apoptosis regulator 2)
- CLOCK (clock circadian regulator)
- TP53BP1 (tumor protein p53 binding protein 1)
- HSF1 (heat shock transcription factor 1)
- CD38 (CD38 molecule)

Gene list: SIRT1 Signaling in Aging
